Organism: Homo sapiens
Source: miEAA, NPInter mature

microRNAs (51):
hsa-miR-452-3p, hsa-miR-567, hsa-miR-26b-3p, hsa-miR-4268, hsa-miR-200b-3p, hsa-miR-30d-3p, hsa-miR-449b-3p, hsa-miR-297, hsa-miR-2113, hsa-miR-130a-3p, hsa-miR-548a-3p, hsa-miR-30e-3p, hsa-miR-4275, hsa-miR-32-3p, hsa-miR-3147, hsa-miR-485-3p, hsa-miR-135b-3p, hsa-miR-4314, hsa-miR-1227-3p, hsa-miR-429, hsa-miR-205-3p, hsa-miR-548p, hsa-miR-466, hsa-miR-544a, hsa-miR-4271,
hsa-miR-4264, hsa-miR-3192-5p, hsa-miR-4329, hsa-miR-196a-3p, hsa-miR-3162-5p, hsa-miR-20a-3p, hsa-miR-206, hsa-miR-590-3p, hsa-miR-367-3p, hsa-miR-545-3p, hsa-miR-1-3p, hsa-miR-342-3p, hsa-miR-137-3p, hsa-miR-3121-3p, hsa-miR-548e-3p, hsa-miR-23a-3p, hsa-miR-4310, hsa-miR-380-3p, hsa-miR-3132, hsa-miR-363-3p, hsa-miR-23b-3p, hsa-miR-200c-3p, hsa-miR-3127-5p, hsa-miR-613, hsa-miR-30a-3p,
hsa-miR-548v

microRNA set: ADH1B
